Organism: Mus musculus (genes given as human orthologs)
Source: Harmonizome dataset MPO Gene-Phenotype Associations
Set type: phenotype
Association: gene-phenotype associations from phenotyping studies of knockout mice
Measurement: association by various assays depending on phenotype

Genes (7):
- FANCM (FA complementation group M)
- LIG3 (DNA ligase 3)
- PARP1 (poly(ADP-ribose) polymerase 1)
- PARP2 (poly(ADP-ribose) polymerase 2)
- RECQL (RecQ like helicase)
- RECQL5 (RecQ like helicase 5)
- RGPD1 (RANBP2 like and GRIP domain containing 1)

Set: elevated level of mitotic sister chromatid exchange
increased number of crossovers between sister chromatids during mitosis resulting in increased numbers of reciprocal exchanges of DNA between the two chromosomes; normally crossover exchanges are supressed during mitosis and only occur in meiosis (Mammalian Phenotype Ontology, MP_0003701)
Link: http://www.informatics.jax.org/searches/Phat.cgi?id=MP:0003701
